Organism: Homo sapiens
Source: miEAA, miRTarBase mature

microRNAs (40):
- hsa-miR-423-3p
- hsa-miR-6895-5p
- hsa-miR-6836-5p
- hsa-miR-6510-5p
- hsa-miR-6838-5p
- hsa-miR-1-3p
- hsa-miR-6858-5p
- hsa-miR-219a-5p
- hsa-miR-3918
- hsa-miR-6081
- hsa-miR-4689
- hsa-miR-16-5p
- hsa-miR-4320
- hsa-miR-3150b-3p
- hsa-miR-4693-3p
- hsa-miR-4433a-5p
- hsa-miR-4303
- hsa-miR-34a-5p
- hsa-miR-4784
- hsa-miR-7162-3p
- hsa-miR-3619-5p
- hsa-miR-4649-3p
- hsa-miR-8062
- hsa-miR-424-5p
- hsa-miR-761
- hsa-miR-214-3p
- hsa-miR-15b-5p
- hsa-miR-148b-3p
- hsa-miR-6766-3p
- hsa-miR-124-3p
- hsa-miR-449a
- hsa-miR-195-5p
- hsa-miR-497-5p
- hsa-miR-6132
- hsa-miR-4765
- hsa-miR-4445-5p
- hsa-miR-508-3p
- hsa-miR-4782-3p
- hsa-miR-15a-5p
- hsa-miR-5586-3p

microRNA set: FLOT2
